Organism: Homo sapiens
Source: Enrichr library Rare Diseases AutoRIF Gene Lists
Set type: genes associated with a disease
Resource: https://amp.pharm.mssm.edu/geneshot/

Genes (127):
AKT1, ALK, ANG, ATM, BACH1, BAX, BCL2, BCL2L1, BCL6, BCR, BID, BIRC5, BRD4, BSG, C2, C3, CASP3, CASP7, CASP8, CCR5, CD14, CD19, CD2, CD22, CD24,
CD27, CD34, CD38, CD4, CD44, CD5, CD58, CD68, CD7, CD74, CD79A, CD79B, CD86, CDK2, CDK4, CDK6, CDKN1A, CDKN1B, CDKN2A, CEACAM5, CEBPA, CFLAR, CHUK, CIITA, CLU,
CRP, CTNNB1, DHFR, EBP, EGFR, EML4, FADD, FAS, FGF2, FOS, GAN, GSK3B, HGF, HIF1A, HLA-A, ICAM1, IKBKB, IKBKE, IL10, IL6, IRF3, IRF4, JAK1, JAK2, JAK3,
JUNB, KCP, KIT, KY, MAL, MALT1, MAPK1, MCL1, MDM2, MIP, MKI67, MTOR, MUM1, MYC, NFKBIA, NODAL, NOTCH1, OAT, PAX5, PCNA, PI3, PML, PPL, PRDM1, PTEN,
PTGS2, RBPJ, REN, RHO, RIOX2, SDC1, SKP2, SLK, SMAD4, SP1, SPHK2, SRC, SRI, STAT1, STAT3, STAT6, TAT, THBS1, TNF, TNFSF10, TP53, TRIM28, USP7, VEGFA, VKORC1,
XBP1, XIAP

Set: Primary effusion lymphoma
